Organism: Homo sapiens
Source: Rat Genome Database disease ontology annotations
Evidence codes: IAGP association of genotype and phenotype

Genes annotated directly (1):
- BCORL1 (BCL6 corepressor like 1): IAGP from ClinVar; IAGP from OMIM; IAGP from ClinVar PMID:23092983; 3 more

Disease: Shukla-Vernon syndrome
A syndrome characterized by global developmental delay, variably impaired intellectual development, variable dysmorphic features, and behavioral abnormalities, including autism spectrum disorder and ADHD that has material basis in hemizygous mutation in the BCORL1 gene on chromosome Xq26.1.
Identifier: DOID:0111841
Synonyms: BCORL1-RELATED CONDITION; SHUVER
Parent terms: is a X-linked recessive disease; is a syndrome; is a Neurodevelopmental Disorders
